cranial skeletal system development (GO:1904888)
Homo sapiens, miEAA, GO Annotations indirect mature

microRNAs (127):
- hsa-miR-103a-2-5p
- hsa-miR-103a-3p
- hsa-miR-1229-3p
- hsa-miR-1244
- hsa-miR-1279
- hsa-miR-129-5p
- hsa-miR-1303
- hsa-miR-130a-3p
- hsa-miR-130b-3p
- hsa-miR-137-3p
- hsa-miR-141-3p
- hsa-miR-142-5p
- hsa-miR-145-5p
- hsa-miR-1468-3p
- hsa-miR-148a-3p
- hsa-miR-148b-3p
- hsa-miR-152-3p
- hsa-miR-153-5p
- hsa-miR-155-5p
- hsa-miR-15a-5p
- hsa-miR-15b-5p
- hsa-miR-16-5p
- hsa-miR-192-5p
- hsa-miR-193a-3p
- hsa-miR-195-5p
- hsa-miR-199a-3p
- hsa-miR-199a-5p
- hsa-miR-199b-3p
- hsa-miR-19a-3p
- hsa-miR-19b-3p
- hsa-miR-200a-3p
- hsa-miR-21-5p
- hsa-miR-215-5p
- hsa-miR-222-5p
- hsa-miR-23a-5p
- hsa-miR-23b-5p
- hsa-miR-27a-3p
- hsa-miR-29a-3p
- hsa-miR-29b-3p
- hsa-miR-29c-3p
- hsa-miR-301a-3p
- hsa-miR-301b-3p
- hsa-miR-3065-3p
- hsa-miR-3129-5p
- hsa-miR-3149
- hsa-miR-335-5p
- hsa-miR-3658
- hsa-miR-3661
- hsa-miR-3666
- hsa-miR-3672
- hsa-miR-3679-3p
- hsa-miR-3680-3p
- hsa-miR-3690
- hsa-miR-3713
- hsa-miR-375-3p
- hsa-miR-378a-3p
- hsa-miR-378b
- hsa-miR-378c
- hsa-miR-378d
- hsa-miR-378e
- hsa-miR-378f
- hsa-miR-378h
- hsa-miR-378i
- hsa-miR-383-3p
- hsa-miR-3942-5p
- hsa-miR-3977
- hsa-miR-411-5p
- hsa-miR-422a
- hsa-miR-424-5p
- hsa-miR-4264
- hsa-miR-4295
- hsa-miR-4324
- hsa-miR-4329
- hsa-miR-4422
- hsa-miR-4446-5p
- hsa-miR-4474-5p
- hsa-miR-450b-5p
- hsa-miR-4519
- hsa-miR-454-3p
- hsa-miR-4645-3p
- hsa-miR-4668-3p
- hsa-miR-4698
- hsa-miR-4703-5p
- hsa-miR-4797-3p
- hsa-miR-497-5p
- hsa-miR-499b-5p
- hsa-miR-5009-5p
- hsa-miR-507
- hsa-miR-510-3p
- hsa-miR-514a-3p
- hsa-miR-514b-3p
- hsa-miR-544b
- hsa-miR-548aj-5p
- hsa-miR-548aw
- hsa-miR-548f-5p
- hsa-miR-548g-5p
- hsa-miR-548x-5p
- hsa-miR-557
- hsa-miR-5584-5p
- hsa-miR-5589-3p
- hsa-miR-605-5p
- hsa-miR-617
- hsa-miR-619-3p
- hsa-miR-628-5p
- hsa-miR-631
- hsa-miR-6499-3p
- hsa-miR-6507-5p
- hsa-miR-6511a-3p
- hsa-miR-6511b-3p
- hsa-miR-664a-3p
- hsa-miR-6792-5p
- hsa-miR-6793-3p
- hsa-miR-6826-3p
- hsa-miR-6832-3p
- hsa-miR-6835-3p
- hsa-miR-6838-5p
- hsa-miR-6864-3p
- hsa-miR-6866-5p
- hsa-miR-6873-5p
- hsa-miR-7976
- hsa-miR-7977
- hsa-miR-8058
- hsa-miR-8070
- hsa-miR-873-3p
- hsa-miR-877-5p
- hsa-miR-936
- hsa-miR-95-5p
